# macromolecule biosynthetic process

Organism: Homo sapiens
Source: Harmonizome dataset GO Biological Process Annotations 2015
Set type: biological process

The chemical reactions and pathways resulting in the formation of a macromolecule, any molecule of high relative molecular mass, the structure of which essentially comprises the multiple repetition of units derived, actually or conceptually, from molecules of low relative molecular mass. (Gene Ontology, GO_0009059)

Genes (3036):
VIPAS39 ZNF460 CNOT6 NELFCD NEXMIF PRAME NR3C2 KAT5 ZNF260 EIF4EBP2 MED24 REL ZNF2 NEUROD1 ZNF257 NUP133 TAF6 ATF7IP CIDEC RECQL4 ZNF699 KIN ZNF565 HMX1 CALCOCO1
DMTF1 POLE4 TAF8 UBTF FOXD1 CSNK2A2 ZNF800 FOXA1 RPS25 RB1 ZNF302 ZBTB37 LHX6 CHST7 PHF6 ERBB2 ARID5B ZNF329 SIN3A NFE4 XRCC6 ZNF253 COPS2 MRPL24 GCK
HES1 KDM3B ZNF354A MRPL3 ZNF136 PRDM12 DSE SNRPE ZNF408 TSC22D4 GZF1 LSM10 OTP TUFM MCM4 ABCF1 ZNF697 LHX8 LARGE1 DNMT1 ZNF714 POT1 PRKN PDF CHAF1A
KMT5B POLR2L TBX18 EIF5B EHF ATP1B4 NOTCH3 LHX3 GTF2B ARG1 LBX1 FOXJ2 NR1I2 COMMD9 DKC1 HDAC4 CHD7 RPS9 APOA1 BHLHA9 ZNF324B SATB2 GTF3A TADA1 MRPL32
CASZ1 MTRF1L NR1H2 TXNIP NFIA ZNF705A PAX3 TADA2A MTIF3 ERN2 TCEA3 LDB1 DCANP1 BATF SMAD7 EYA3 BPTF KERA MBD1 TNF COMMD8 ZNF212 NUPR1 CTDP1 BAHD1
ZNF407 ZNF225 BAZ1B NR2E3 NR5A1 IKZF1 ATF7 ARRB2 UCHL5 SNRPD3 TTLL5 ZNF653 CDKN2D HIVEP1 ZNF33A AGRN ZNF320 HNF4G MRPL42 POU3F4 B4GALT6 HIVEP3 FOXL2 ZNF683 MAGEA1
CHST9 SLIRP MRPS15 SRSF2 ZNF467 ZNF268 MRPL20 KLF16 EBF1 ZNF398 ZFP42 BCLAF1 ZNF10 CC2D1B PBX4 CREB3L3 ZNF230 PCLAF ZNF490 BRD7 RPAIN PXYLP1 GFM1 PABPN1 MRPS18C
ID1 HACE1 MAML1 REV3L EPAS1 ZBTB39 PARP15 DLX5 ZNF827 SIRT7 POLR2F MED21 ABRA AFF4 PNKP PARP1 ZNF3 UBP1 NOL8 EIF2B5 SP7 HAS2 MSX1 TCEAL8 FOXD3
NRIP2 TNIP1 UBC MEF2D RPL32 NANOG ZNF37A BARHL1 SP9 MEOX2 MBD3 RING1 ZNF766 ELK3 TFDP2 RPS20 HOXD8 E2F1 ZNF730 SARNP BRWD1 TCEA1 UTF1 ZNF189 FOXK2
SRP14 YLPM1 GINS3 ZXDC NLK PAX9 DHPS ZNF337 IVNS1ABP HINT1 LSM11 RYBP HAS1 NFYA RPS17 INO80E HES2 RPS23 RXRG DVL1 ZNF79 RPAP1 ZNF737 MRPL36 CHD1
VAX2 ZNF143 RFC4 RPL39L DDOST SNRPF NDST2 ZNF705D RCBTB1 ZNF141 MRPS17 EIF1AX RLIM B4GALT3 ZNF333 HMX2 SP3 VGLL4 ZHX2 ZBTB43 EZH1 COMMD7 CDYL ZSCAN5A DDN
IRF7 ZNF770 RRM1 CHURC1 MCM10 ZBTB18 ZNF716 ZNF234 SALL3 HAS3 KLF10 KLF9 CREB3L1 GPC2 MXI1 MED13L ZNF397 HEY1 RAD9B ZNF676 ZFP82 ZBTB20 MAX ZNF563 MOV10
THRB ZNF83 KDM4E RPL14 KMT2E RFX4 SEC61G NFIB HOXC12 CLOCK SOX4 ZFP2 YY1AP1 IRF4 MED28 ZNF644 MED1 MRPL50 CUX2 CDK8 TERF2 SND1 POLA2 KLF8 KDM4C
ZFP92 ZNF81 EIF2B3 MRPL38 TXN ZNF865 TEAD2 NOBOX ZNF214 DENND4A ASMT GAL3ST3 NCOA3 STAT5A HOXA10 ZNF613 MRPS35 MYPOP ZNF292 ZMIZ2 ETV4 RAX HES7 ZNF345 ZNF121
BNC1 PABPC4 HDAC5 RPL36AL EXTL1 POLR2A KDM1A FLNA BDP1 NUP155 RPS18 SETD7 WRN ZNF665 RFX2 ZNF557 FOXF1 GLI2 MRPS16 TOPORS SRSF4 ITGB1BP1 ZNF549 ZNF135 POLR2E
DPPA2 TSHZ2 TENT4A SP5 HSF1 PBRM1 RUNX1T1 ZNF516 MESP1 MEF2A ETV6 MED14 CYTL1 ZNF780A ZKSCAN3 UBE2L3 PHF20 XYLT2 EPC2 KLF12 ASXL3 MAK ZNF652 HINFP PRDM9
UST AJUBA HIPK2 RPL18 KDM5B CHST14 ZNF891 VSX2 PRDM10 PHRF1 GATA2 CLSPN CREBRF KHSRP RRP8 ZNF560 THAP11 ARID4B HSF2 IKZF3 PITX3 EID3 RBMX SEC14L2 TEAD4
IGF1 MIXL1 TEFM ZNF879 COL4A2 MCM7 ZBTB4 CDC40 VCP NEUROD2 INHA EIF3A RPL12 PSPC1 TOP1MT ZNF732 BACH1 ORC2 MED13 ZNF74 PCGF2 ZMIZ1 HEYL SPATA22 NR6A1
SOHLH1 MAP2K6 ZBTB32 ZNF441 WT1 RPS3A STAT3 FOXP2 HOXD12 ZNF446 MED11 DSCC1 NEUROG1 JADE1 SPIC CRY1 LHX4 SEC11A GRHL1 NKX2-1 ZSCAN25 PLAG1 RPL23 DNTTIP2 DTL
HES5 EEF1A1 GTF2E2 RECQL5 RNASEH1 ZBTB49 ZNF527 ZNF837 IARS2 CNOT8 CHEK1 ZNF799 COMMD3 PRDM6 ZNF517 HLF SKOR1 SERTAD1 FUBP3 ZBTB12 ZNF471 ZNF654 KAT7 FOXI3 NPAS4
RPL37 MED31 RRM2B ZNF773 DHX36 XYLT1 TRIP13 RHOXF1 NR2C2AP ATF6 TBX20 ICE2 SCAI SBNO2 DAPK3 TOX3 ZNF605 BCL6 ZNF483 MYT1 COPS5 PA2G4 VEZF1 PHF5A HOXC9
ZNF335 ZNF92 POLE3 CTNND2 RPN2 CINP MLX POLR3GL HOXB13 TLE2 RFC2 MRPL37 FRYL ELP6 SOX12 STAT4 MLF1 PTGES3 NKX3-2 ZNF304 SFPQ POU4F1 NSD1 HIF3A ZNF77
PLAGL2 ALX4 TLX2 ZBTB38 ZNF792 ONECUT2 CHST12 ESR2 ELP3 BTK ZNF14 HNRNPK ZBTB11 TARS1 ZNF550 ZNF774 ZNF154 ATOH7 RPS10 ZNF414 AGL ZNF782 GTF2H1 POLR3D RPS21
AURKAIP1 HOXA6 CSTF3 EOMES MED6 EEFSEC HOXC10 FOXO1 ZNF689 FOXR2 NUP188 ZNF444 EGR2 ZNF791 ORC4 PIAS3 ATF3 TREX1 DPF1 SRA1 HOXB5 PCGF3 POLR3F CUX1 EIF4A2
EGR4 CREB1 GATA3 TAF1C MED27 CHST15 MACC1 NUP50 DNTT TBX3 ING3 RPL13 TRIM28 WWC1 COL1A1 POLR3H MTFMT SMAD6 RBPJ THAP1 RPN1 RAD17 PHF2 GTF2IRD2 NRF1
ZNF682 ETF1 E2F2 TCEA2 ZNF205 ZNF606 GTF2H3 JUNB ZNF812P NDST4 ADNP RPL19 RPL18A RANBP2 ELP4 GCM2 AAAS ERCC6 BTG2 RAE1 ZNF275 CTNND1 RREB1 POLR2M ZNF71
MAFA RIPPLY3 ZNF862 PKN2 CHTF18 UNCX ZBTB25 RPL22L1 NUP153 MED30 ZNF142 FUBP1 CBX7 PCBD1 NFATC2 ZBTB45 EIF4B DUXA MRPS2 ZNF611 CEBPG TCF25 TRAM1 MCM8 C1QBP
CTR9 ID2 TCF19 PHTF2 PGM2 SIX4 PAPOLA KAT2A PTMA TFAM ZNF562 KMT5C RPS8 IKZF4 EXT1 ZNF586 SRP54 BIRC2 SMARCB1 CPEB3 KANK2 DAP3 RPS15 SFSWAP TTF1
RMI2 TXK EXTL2 ZZZ3 ZNF285 ZNF597 LMO3 TFEC ZNF394 NR1H4 MRPS22 TSHZ3 NFE2 PRDM13 APEX1 CHD5 YBX2 DDI2 MYF5 ZBED6 MRPL51 DEDD MCTS1 HOXA3 TCF3
POLR2G EIF2S2 MAPK13 MTPAP ZNF778 CCND1 CNOT12 ZNF575 SMAD1 SPRTN WARS1 TFAP4 RBM3 TAF4B ZNF761 POLR2J EIF4G1 RELB ZNF264 ORC3 NELFE SPIN1 MIER1 MTF1 HS6ST2
NOTCH1 EIF3D EXTL3 ZSCAN2 KLF1 PHOX2B YY2 ZNF107 MTERF3 SNAPC3 GPBP1 SLC30A9 ZNF764 SOX10 CHST13 GTF2IRD1 NR4A2 RPL11 EIF3G TFAP2C ZNF41 FEZF1 CTNNB1 ERF RPL41
CIART POLR1G UGDH PRMT7 ZBTB40 PITX1 ZNF777 NCOA1 NFKB2 MBD3L3 GYG1 ASF1B ATG16L1 ZNF700 NR4A3 TMF1 GATAD2A MRRF ZFP57 CBX2 POU5F1 ZNF317 TEAD1 NRIP1 FERD3L
PPARG CHST3 BHLHE40 FOXN1 DTD1 ZNF836 ZNF615 NCOA2 RPL8 SAP18 NR4A1 ZNF503 POU5F1B MRPS27 NFIX LEF1 MEF2C ACAD8 ZNF600 SOX8 HOXC11 TLE4 EIF2B1 EREG PRMT6
ICE1 EIF4E ZNF383 SPI1 POLG2 TFAP2D MNDA MRPS24 HLX SUPT4H1 ZNF469 SPEN TCFL5 EDRF1 HHEX KAT6B GYS2 EGFR KDM4A YEATS4 SOX7 SKOR2 KHDRBS1 DUX4L4 ZNF593
PRDM2 DPRX ETV3L MKX ZNF830 ARID1B GBX1 NFKB1 ZNF256 TAF1B MAFB NT5M B3GNT2 DMRT2 ZSCAN1 IRF6 NUP43 MRPS10 ZNF84 NOL11 ZNF263 RARG VGLL2 CCNL2 RNF4
MRPS28 ZNF878 IRF3 TBL1Y RIPPLY1 CDK1 ZKSCAN2 ZNF648 EBF2 ERG FIGLA B4GALT4 MRPL55 MED12L ZNF561 ZNF875 SP6 CHST5 PATZ1 RFX1 ZNF48 BTF3 CNOT1 MRPL14 NKX2-3
RAD1 SFMBT1 MSC ZMYND11 PHTF1 DRGX ZNF440 ZNF224 TAF12 NR2F1 SOX14 IGHMBP2 MLLT10 PTPRC EIF5A EIF3H EID2B FOXB2 CREBBP ZHX1 ZNF25 ZNF681 PHB1 RFX5 ZFP14
ELOA2 ZNF555 TOP1 LRRFIP1 ZSCAN22 MDFIC PRDM8 ZNF215 MTA1 ELF4 ZNF823 HIPK3 ZIK1 LOXL2 DNTTIP1 ARID2 HAND1 NMI TCF7L1 CDX2 TAF1D TRIP6 PPP1R13L TCF24 SSBP3
KLF17 ELP2 OVOL2 LRPPRC A4GNT ZNF287 EBF3 NCOR2 CBX4 MLLT1 ZNF713 ZNF44 ID3 BGN KHDRBS2 ZBTB3 BMAL2 JARID2 ZNF197 POU6F2 SOX18 RAD9A MIER2 HOXD3 FOXA2
HAND2 NFATC1 ASCL4 CCNC RPLP1 FEV ZNF221 RPL22 GRHL3 SMARCA1 ING5 ZNF687 ZNF680 CREB3L2 ZNF16 PBX3 SIX3 SNW1 TEF ZNF496 MCM5 PER2 MYCBP ZNF22 ZNF514
BARHL2 ZNF512B ZNF160 ZNF354B TGIF1 PAXIP1 ZNF322 PABPC1 ATXN7L3 SDC3 SPHAR ZNF19 BANP KMT2C PWP1 ZNF112 PELP1 BCL11A RBL1 RPA4 SOX6 CCNT1 ZNF384 GRHL2 NFATC3
POLQ TCEAL2 DMAP1 UHRF1 HOXB4 GATA5 CBX8 HOXB8 MED7 BHLHA15 MAGOH SELENOT PRR13 MAPK14 ZNF567 ZNF552 RARA ZNF583 POLR2K PGM1 CHSY3 ZNF239 GBX2 ZNF554 ZNF614
HDGF ZNF708 RCOR3 COMMD10 FOXL1 RPL7A EEF1D ZNF124 CITED4 CYLD STAT5B ZNF76 POLR2B RXRA SAFB2 RPS13 SGF29 SOX21 HOXD4 EWSR1 HOXA4 MRPL27 FYRD1 PHKG1 SRF
GADD45GIP1 BCOR ZNF746 ZNF229 TDG KMT2B ZNF790 PHF10 ZNF350 EIF2AK2 L3MBTL4 SS18 ARID1A JUN TGS1 FEZF2 ASF1A ZNF577 TEX12 ZBTB1 ZSCAN29 NFIC POLE2 ZNF592 TK1
SDC1 NKX6-3 MRPS6 ZFP64 TARDBP CDK7 NFYC ZNF417 E2F6 ZNF619 ZNF705G EID1 NEUROG3 PAWR MRPL46 KLHL31 NIFK ZNF785 RPL28 EEF1B2 ATMIN NR0B2 NPAS1 RPS12 ZNF423
ZNF354C ZSCAN23 BARX2 ZNF703 KDM2B EIF5AL1 B4GALT5 HIVEP2 ZNF432 ZNF571 DDIT3 HS2ST1 HSF5 DDX17 TCF7L2 NFYB APOE HOXB6 KLF7 SIX5 SSR2 ZNF566 SLX4 TK2 MBTD1
RTF1 GSX2 SCX GTF2I ZFPM1 HUS1 RNF2 ATOH1 SSX7 BHLHE23 JMJD6 ZNF20 EIF3K ZNF638 LUM SNF8 UXT FAM111A REPIN1 NAA15 ZSCAN32 NKX2-2 EIF5 ZNF672 ZNF280B
CEBPA ZNF524 TPR NFAT5 ZFP3 ARRB1 ABTB1 CDC25A EEF2 SP110 HOXB3 PCNA FOXM1 RPL27 MSL3 ERN1 ARNT HDAC9 CHST6 ORC1 ZBTB47 ZNF347 KCNIP3 SUB1 TSC22D1
SLC2A4RG EIF3B CGGBP1 HOXB9 EGF AR ZNF502 MYBL1 RPL24 ZNF91 PRKAA1 ZNF521 NR3C1 MYB CLP1 ELOA3BP IRF9 TBL1XR1 POU3F2 ZNF570 ADNP2 ZNF772 CRY2 SETD1B ZNF641
ZBTB21 RPL23A EPC1 SSX5 MED19 MORF4L1 ADIRF MRPS18B SOX30 DVL2 ZBTB7A JUND MRPS21 HIRA HOXA2 ZNF311 ZNF248 ZNF692 ZNF721 NKAP ZNF513 LCORL ASCL1 MRPS5 ESRRG
ATR ARID4A EYA4 RPL26 SMYD2 MAZ PQBP1 MAMLD1 CHTOP SAP30L MAFF ETV5 ZNF775 ZNF169 ZSCAN4 PRDM5 HSPA8 ISX MRPL28 ZFY MEOX1 CHST2 NCBP2 FOXP4 SETSIP
POLB CTBP2 ZNF233 FIZ1 HNRNPDL POLR2H ZNF835 ZNF281 PIR ECD ZNF488 ZSCAN5B E2F4 SOX17 POLR3B NR2C1 ZNF395 SRCAP SIX1 MBD2 PTPN14 SOX2 HTATSF1 HMGA2 ESX1
ZNF439 EPO TRERF1 BCORL1 NUP93 NONO RNPS1 TGFB1I1 SOX15 ZNF850 B3GNT3 CTBP1 ZFPM2 CSTF2 NFXL1 CASP8AP2 WDR5 STAT1 SRP72 MNT ZFHX4 SARS1 EBF4 POLR1H AKNA
RPL7 KLF11 ATG16L2 ZNF254 PTRH1 MAF HES4 ELK4 CRTC2 ARID5A ZNF404 MRPL16 QRSL1 TNFAIP1 SPOCD1 SUDS3 GTF2F2 SMAD9 ATF1 ZNF789 PGM2L1 POLR1A ZBTB22 PHF1 AKT1
ZNF580 NUP54 KEAP1 CITED1 SRRM1 ERBB4 AEBP2 MSX2 ZBTB41 E2F5 ZNF70 CIDEA XRN2 NEUROG2 IRX3 PPARGC1B ZBTB10 EIF4H ZNF671 NDST1 E4F1 SUPT5H PIAS4 ZKSCAN1 AIRE
PNN SKI RPS14 ATG5 TMEM18 EXT2 ANGPT1 ATXN3 ZNF12 ZNF57 CCDC88A CHD2 MPHOSPH8 NRBF2 ZNF433 MRPL44 LIG3 ZNF668 TP53INP1 RPL9 LMO2 TAF13 SEH1L ZNF677 FOXP1
TRIM37 FOXO4 ZNF541 TAF6L FOXR1 INO80B MAPK12 SRP68 SMARCC2 SMARCA5 REV1 TFAP2A PUF60 RNMT ZNF436 E2F7 NRBP1 NPAS2 TIMELESS IL16 ZSCAN21 CCNT2 CCNL1 CAMTA2 EIF3E
MAML3 AASDHPPT KAT8 CREBZF TCP10L SNAPC4 CAND2 POLR1C IRAK1BP1 ZNF250 EFCAB6 LZTS1 TENT4B ZNF808 CRTC3 ZBTB34 ZEB2 INHBA IWS1 ZBTB46 BNC2 ZNF449 PHF21A CHD4 GTF2H4
PSIP1 ZBTB33 TP73 CHST8 LIN9 RIOX2 ATXN3L CBFA2T3 CREB3L4 TP53 ZNF282 POU5F2 ZNF280D PRKCB CHPF2 PEG3 STAT2 CNOT6L MYC RRM2 NDN TSPYL2 PAX5 ZNF763 MRPS33
LIG1 URI1 AKT2 KAT2B RBL2 EZH2 CBFB ZNF768 EIF2AK3 TRNAU1AP CBX3 CHRAC1 MYOD1 MORF4L2 ZBTB8A REST MYF6 DEAF1 ST3GAL2 LMCD1 PCGF1 ZNF326 NACC1 RRN3 MCRS1
KLF15 NFX1 SRSF1 ARHGAP22 ZNF511 EID2 HS3ST5 ZNF765 ZFP1 ZNF396 SETX SMARCA4 HEXIM2 RPL3 HOXA5 ZFP62 POLR1F NR5A2 ATXN1L HIF1A NHLRC1 GABPB1 NFE2L2 SRP9 ZNF445
ZNF443 MECP2 ZNF829 PURB ZNF132 ASXL1 TADA3 ZNF235 ADRM1 KLF13 ATRX MAP3K9 ELOA GPC3 FOXE3 MRPL41 ZNF213 COMMD2 GLIS1 SETD3 MRPS23 MTIF2 CIRSR ZPR1 ATRIP
PRDM1 ZNF551 SMYD1 MAF1 MLXIPL CRX THRA ZNF319 ZNF658 DSEL GTF2IRD2B GPBP1L1 ZNF771 B4GALT1 SNRPG MTERF1 CSGALNACT2 GATB ZNF334 VDR ZNF707 ZNF454 HOPX FOXD4L1 ZNF148
SETD1A RB1CC1 MTERF2 FAM120B CCAR1 ZNF624 CHPF COPRS ZNF625 YBX3 MITF SIN3B RPL34 ZNF528 FOXC1 FGFR1 TCERG1 NR2C2 TLE3 DRAP1 RPS11 LCOR TBXT ZBTB7B LPXN
CEBPB ELL GPC6 SUV39H2 PRMT5 DPPA4 RPS28 RPS4Y1 PTOV1 CDK9 SAP30BP MEIS2 ZNF846 ZNF510 ASCC1 PHOX2A ZNF660 MRPL43 CSTF1 ZNF491 TFEB MLLT3 ZNF610 ETV3 EIF4A1
TCF15 PRDM4 ELL2 FOXD4L3 ZSCAN31 SCAF1 GTF3C4 MRPL9 EIF3I HELZ2 FOXS1 ZNF420 TFCP2 TCEAL5 TICRR MRPL17 MED25 CDX4 ZNF594 MBD3L4 POLD4 ZNF461 ZNF318 MRPL33 KMT2A
MRGBP GTF3C5 LTF RPL38 ZNF529 DMBX1 ZNF688 ZNF222 HCFC1 PBX1 GLIS3 USF1 SOX5 ZNF518A DTX1 ALG1 BCAS3 TCEAL3 GABPA CIC IKZF2 MRPL48 RELA SNAI2 RPA2
BAZ2B ZNF462 TAF5L NDST3 FMOD E2F8 TAL1 RFX6 NPAT OLIG3 MRPL11 COL5A1 TCEANC ADAMTS3 UGP2 GLIS2 ZNF75D B4GALT7 ZNF662 SCMH1 B3GNT1 SPDEF HYAL1 CREBL2 ZKSCAN8
MRPL22 HELT B3GALT6 ZNF418 ZNF23 HNF4A TRAPPC2 INO80C YBX1 MED8 ADRA2A HES3 HABP4 HDAC2 EAF2 TFAP2E BRF1 LPIN1 SRSF11 NSD2 ZNF236 TENM1 MRPL18 STRA8 PPARGC1A
NOTCH4 APOB MRPS12 DAXX FOXJ3 CDK2AP1 LBX2 RFC3 FARSB RUVBL2 DPY30 KCTD13 ZNF208 ZHX3 ZNF138 NCAN RNGTT PPARD JMJD1C ZNF526 ZNF740 TBL1X CARM1 POLH MED20
KHDRBS3 PNRC2 CAVIN4 ZNF181 PTMS CHST11 NFATC4 SARS2 POLI CSPG5 OVOL3 EIF2S1 PROX2 CHD8 ZBTB42 POLR2D RPS4X ZSCAN18 PCGF6 ZNF813 CDC5L ZNF438 DPF3 MED15 DIO2
HELB MED10 EIF2B4 GATA1 SMAD5 U2AF2 MYRF TTF2 PINX1 NCOA6 COMMD1 BRDT XBP1 DUT NKX2-5 LIN54 PAX1 ZXDB DHX38 KANK1 SUZ12 POLR3G CDCA7L HOMEZ ATF7IP2
TLE5 EEF1A2 ACTR8 ZC3H8 RPS3 SP1 TBP ZNF599 SLC11A1 BMPR1B DMRTA1 CNOT7 MYOCD MAFK CPSF3 FAAP20 ZNF558 FOXD2 SEC61B POU4F2 OSR1 RFC5 DNAJA3 WAC CAMTA1
TAF2 POLR1D VSX1 ETS1 ELP1 SP100 MED23 CSNK2A1 ONECUT3 MBD3L1 ZBTB35 L3MBTL1 RPL30 ZNF391 SLBP CDC45 NR1I3 FLII RMND1 SIM1 ZNF273 ZNF786 FLI1 SMARCC1 BRD4
POLR3A DEK DBF4 EIF4EBP1 CCNH BBX THRAP3 HSPG2 ATXN1 TGIF2LY NCBP1 NFRKB PRIM2 ARX HOXD1 SRPRB TBX6 GTF2A1 MRPL52 SCML2 ZNF486 FOXN2 SKIL TRIM24 GTF3C1
HOXA11 PER1 PER3 IRF2BP2 MRPL13 RPS2 DEDD2 BRMS1L APOBEC1 FOXI1 HOXC8 CHAF1B SRRT ZKSCAN5 RECQL GCN1 RPL36 ASH2L ZNF415 SCYL1 DDX21 LITAF LHX1 TRIM29 PURA
ZFHX3 LMO4 AHRR CPSF1 ZNF629 ZNF470 SALL2 GBE1 BCL11B ZNF669 ZNF101 TCEAL7 MECOM ATF5 USF2 MCM6 BMAL1 ZNF416 RCOR1 CHD6 TFDP3 ZNF585B MCM3 PML PRKAG3
TAF11 DNAJC2 TBX21 NR2F2 SSR3 B3GNT7 BAZ1A ZNF735 RNF14 TCF21 MEAF6 TBPL2 SPCS1 TP53INP2 GUF1 DDX3X SMAD2 PRIM1 B4GALT2 HOXD13 LIF MYBBP1A SIRT2 ZNF232 JAZF1
ZNF556 MED16 ZBTB48 MRPS7 ZNF180 RPS4Y2 TBPL1 LIMD1 NFKBIB YAF2 KDM8 RTRAF DCN ZNF532 MED9 NELFA ID4 BCL9L GYS1 RPS27 IGF2BP3 ZNF296 ZNF564 MRPS34 HS3ST2
PPRC1 CNOT11 ZCCHC12 MRPL54 CDCA7 HESX1 MRPL40 BATF3 TBR1 RPS6KB2 KMT5A EYA1 RPL10A RPL27A OLIG1 SNAPC5 ETV1 ZNF655 MCM3AP MRPL57 MRPL19 TNIP2 SNX3 ZNF174 ST3GAL3
ZNF133 ZFP69B ZNF80 GTF3C2 MCIDAS UBE2D1 NANS ZNF277 BCL3 RPRD1B VPS36 GLI3 ZNF343 ZNF582 ZNF512 PSMC5 NUP88 MAML2 RPL26L1 ZNF501 MED26 MED29 GSX1 ZNF451 CDKAL1
ZSCAN10 ATG7 CDK2 UTP4 RPL5 SREBF1 CDC7 MRPL15 HDAC11 TAF1A CITED2 MRPS26 ZNF667 ZNF155 ABCC5 BATF2 RPS7 MTERF4 THRSP THOC1 SOX9 ZNF684 CCN2 MRPL21 HIF1AN
SIM2 EIF5A2 ZNF568 ST18 CARF POLD2 NOTO ZNF200 IRX5 RORC HNRNPUL1 ARHGAP35 ZNF781 SRFBP1 DARS1 MNX1 BIRC5 PRIMPOL RAD50 KDM7A HR ZMYM2 SNRPB SMAD4 SNAPC2
KAT6A ERCC2 ZNF540 SECISBP2 CPSF7 AFF3 NKX2-8 ESRRA ZNF572 VGLL1 FOXF2 CHD3 WWTR1 RUNX1 LIG4 ZNF670 ASCL3 NCOR1 SRSF3 B3GNT8 SRSF7 ZNF17 DBP RPLP0 MAPK1
ZNF429 NR1H3 DMRT3 NAB1 NPAS3 ZNF43 LMX1A IRF8 ZNF276 HIC2 NUDT21 E2F3 PPIA SP8 MXD4 KDM5C RNF111 FHL2 ZNF787 ZIM3 ZNF426 ZFX ZNF584 ELK1 VPS72
DMRT1 GPC5 ZNF431 POLR1E PIAS1 SERPINH1 SETDB1 ENY2 SPIB KLF2 RPS15A PHF3 ZNF749 FOXN3 ZKSCAN7 HMX3 HDGFL2 NKRF ZNF485 TSHZ1 HSF4 CEBPE MRTFA CCDC59 NUP37
POLG NSD3 SATB1 GATAD2B ABLIM2 XAB2 LBH ZGPAT FOXD4 MRPL4 VCAN RPA3 TBX1 POLRMT ALKBH4 ZNF628 NFIL3 HSF2BP ZNF286A SDC2 WRNIP1 HS3ST3B1 MYBL2 PAX6 LCAT
UBE2D3 RNASEK IRF5 CC2D1A ZNF596 KDM2A MRPS30 ZNF500 SSX3 TBX5 ZNF35 CSRNP1 POLE PRDM14 CAVIN1 MNAT1 KLF3 ELOB ZNF776 MRPL49 SALL1 BAZ2A RORA HBP1 IRF2
ZNF497 MYNN UBB ZNF117 SAP25 OMD USP21 SMURF2 SRY IL1B RBBP4 ZNF18 ZNF559 BRD8 HOXD9 HDAC8 NCOA5 ZNF696 ERCC3 NUP107 ZSCAN9 ZNF543 NPM3 RUVBL1 TFB1M
ZNF620 TRPS1 FAM170A ZEB1 TCEANC2 RBMS1 ARGFX ORC5 PAX2 EIF3J SAP30 MIDEAS PDPK1 RCOR2 ZNF726 SUV39H1 AHR POLR1B ZNF211 ETV7 MGA GATC ZBTB6 PHF19 ZNF114
ZNF548 NHLH2 SCRT1 PKN1 SCML4 RFX3 PROX1 ZNF280A LPIN2 POU2F1 SERTAD2 GTF2A2 BRD2 HS6ST1 KGD4 ABT1 TAF5 SSR4 GAL3ST4 ZFP30 NR1D1 GCNT1 SMARCA2 PRDM16 MED17
ZIC3 ZNF578 CDC6 LHX2 ZBTB24 ZIC1 CHST1 C5AR1 FOXG1 POLD1 TOX2 ZNF316 CNOT9 PAX8 MED12 STAT6 NUP214 SAP130 SKIC8 TRIP11 ARNT2 RPA1 ZNF623 MED18 MRPS31
ELL3 RBM8A NEUROD4 GMEB1 ZNF519 RBM15B MYCBP2 PHLDA1 PDX1 HS3ST1 ZNF26 CTCFL FOSL1 ZNF28 SPATA24 OGN FHIT GATA6 NR2F6 DPAGT1 ZNF484 MAP3K7 RPL31 MLXIP TRRAP
RNF10 ZNF98 ELP5 SOX1 TRIP4 ZFP90 CREM RERE BACH2 ZNF679 IKBKG MRPL30 ZNF883 NKX3-1 CREB5 JDP2 RPS16 NHLH1 MAFG ZNF507 TRIM27 ZNF267 ZNF385A CIITA PRKAA2
ZBTB44 TYMP TFE3 ZNF266 ATF6B ZNF845 PRDM15 COMMD6 PTGER3 ZNF579 MAPK11 HOXC13 SAMD4B CEBPD ZNF175 ELF5 MED22 ELF3 SCAND1 TBX2 SUPT16H ALYREF ZNF750 ZFP69 TP63
NUP205 SP2 MEIS1 ALX1 ZNF184 USP16 FOSL2 POU3F1 CSRNP3 ZNF182 CDC73 SEC11C ZNF664 TWIST2 ANP32A BRMS1 POU2F3 NAP1L1 FOSB NUP62 CIPC ZNF729 MRTFB MIER3 NOA1
ZNF607 DUX1 TBX10 RPLP2 MMS19 TBX22 ZFP41 RPL36A TFCP2L1 RO60 ZNF274 ZFP28 ZNF480 TSFM SUPT7L MCM2 CHSY1 FOXH1 ZNF530 SPCS3 PDGFB HEY2 POLR3C ZNF366 ZNF639
PCGF5 IL33 KMT2D TGIF2LX RPL10L HDAC10 ING2 TBX19 ZNF300 NKX2-6 B3GNT6 ONECUT1 PPP1R1B ZFP37 PDGFRB ASCC2 TRAF7 CREB3 RSF1 BMPR1A NOTCH2 LIN52 RFX8 GFI1 HOXA13
ESF1 POLR2C HS3ST3A1 ZNF85 USP9X ACHE ZNF675 HNF1B MESP2 XRCC5 LHX5 NUP35 TRIB3 ZNF362 ZNF627 VAX1 B3GNT4 POLR2I MEN1 EFL1 HOXB1 LYL1 GMEB2 ZNF99 ZNF479
AEBP1 TCF7 ZNF331 IFT57 PPM1A ARID3C ZNF793 ATXN7 NR0B1 YAP1 SDC4 KDM3A HDAC1 PPP1R10 ALAS2 ZNF544 ASH1L NUP210 MAPK3 FOXD4L6 ZKSCAN4 ST3GAL4 SETD2 KCTD1 LMX1B
ZNF536 RPL37A AKIRIN2 FTSJ1 MRPL39 PHF12 ZNF468 FOXE1 RXRB RPS6 SLC35D1 CSGALNACT1 ZNF649 CRTC1 ZNF226 PAXBP1 ATF4 NPPA RAX2 PRELP RPL35A BRF2 SRSF6 RPL21 METTL17
RPL15 ZSCAN20 HDAC7 ZNF674 ELOA3DP RPL10 SRPRA ALX3 MRPL53 GCM1 FSTL3 NCOA4 GYG2 MSGN1 MED4 ST3GAL6 KLF5 MRPS18A C1D MYSM1 TAF10 TAF4 POU6F1 ZBTB8B FASLG
ZNF286B ZNF585A PGR CNOT2 ATF2 ILF3 ST3GAL1 ZNF419 GFM2 DR1 HMBOX1 RPS27L ZFAT SSX1 GLCE UBA52 EAF1 DNA2 OLIG2 SLC2A4 ZNF430 ZNF100 TP53BP1 PREB WASL
EGR3 POLD3 GATA4 TAF3 CANT1 SS18L1 NEUROD6 SLC25A33 TFDP1 B3GAT3 ZNF32 UPF1 TCF12 TAF9 ACTR5 RLF BUD23 EGR1 BSX ELOC PPP5C GALNT2 NAT14 ZNF157 KDM1B
ACE2 NRL ZNF860 MYEF2 POLA1 ASCC3 IFI16 FOXD4L5 ZNF283 TRIM33 ACTL6B PTH PPARA SYCP1 NUP85 BMPR2 EIF3F ZNF630 NEDD4L KLF6 MAMSTR TAF9B IRF1 ZNF227 PHF8
NKX6-1 ZNF569 HOXC6 KDM5A HIPK1 CSPG4 ZNF140 ZBTB9 RUNX3 CHD9 HNF1A PTCD3 AGO1 MRPL47 COMMD4 ANG ACTL6A MXD3 GTF2F1 RPAP2 CNBP ZIM2 ZNF8 NR1D2 PERM1
ZNF821 TBX15 FOXK1 ZSCAN30 SREBF2 EED FOXC2 TADA2B GTF3C3 DPF2 CNOT3 SUPT3H CENPF ZXDA INSM1 RPL39 FOXO3 CHCHD3 HARS2 TLE1 RPL3L ZNF727 EIF3C NACC2 NCOA7
OVOL1 FOXJ1 ZNF341 ZNF33B ZNF711 ZMYND15 VOPP1 MRPS14 HOXC4 SMARCD3 CSRNP2 KLF4 SOX3 CCNK HOXD11 APBB1 POLN PSTK SIRT1 GTF3C6 ZNF805 TAL2 SERPINE1 MRPL1 TEP1
PCF11 UIMC1 MAD2L2 MRE11 MRPL35 BRPF1 TAF1 HNRNPD CRCP MRPS11 KDM4B ZNF646 PAX7 TFB2M RBBP5 RBM39 NUP58 TCEAL4 ZNF547 HEXIM1 GSPT2 ZNF217 GTF2A1L HOXB7 HARS1
NACA ZNF45 DDX1 EIF2B2 FOXN4 POLK IRF2BP1 ZNF134 EP300 FOXP3 ZNF492 HMGA1 RPS27A ESR1 ZBTB5 SEPSECS ZBTB14 DACH2 RBPJL SCRT2 ENO1 PKNOX1 TWIST1 ZNF93 TRAM2
NOC2L SSBP1 MRPL10 CTCF KDM4D RMI1 HIC1 PHB2 TCF4 POM121 ZNF626 ZNF251 RPS19 SP4 ZNF587 ZNF202 SALL4 CHCHD1 ZNF69 ATP7A DYNLL1 SUPT6H ZNF576 ZBTB17 PAX4
EDF1 BHLHE41 SCML1 SNAPC1 HDAC3 TRNP1 FOXB1 RBPMS MRPS9 ZNF534 HOXA7 PPP1R3C SRP19 FOXD4L4 EIF2S3 ZNF718 SHOX FOXI2 TEAD3 TCF20 ARGLU1 GLI1 SMARCD2 YY1 ZNF518B
LEO1 PITX2 PPP1R8 ZIC2 ZNF425 ZNF24 GALNT5 ZNF618 ZFHX2 ZSCAN26 NUP160 ATOH8 FOXA3 PHKG2 SNAI3 HOXA9 ZNF841 MRPL34 PAF1 MRPS25 ARID3A YARS2 ATN1 HMG20A RPL6
NOCT ZNF506 BRD3 CDC25C CDKN2B HOXB2 RPL4 PLAGL1 SSR1 HIP1 MGME1 PARP14 ZNF493 MZF1 ORC6 SOX11 IKZF5 PAPOLB PGM5 POLR3K WTIP POU3F3 GTF2H5 ELOF1 BCAN
ESRRB NFKBIZ CDT1 USP22 ZNF382 HELLS ZNF7 SET MCMBP ZNF573 SF1 HOXA1 CPSF2 ZNF30 GPC1 DDX54 ZNF736 ZNF75A EMSY ZNF442 MRPL2 SAFB BRCA1 CNOT10 DIDO1
SPZ1 ZNF367 MCMDC2 CHMP1A RFXANK POLM RARS2 ZNF616 ZBTB16 ABLIM3 PIAS2 TERT MYOG SSRP1 TCEAL1 CENPU ETS2 ATAD2 MRPL58 ZNF324 ITGB3BP UPF3B TRIM22 ELF2 HBS1L
HOXD10 PNRC1 PTTG1 POU1F1 ZNF581 ZNF816 BZW1 ZNF358 ZNF280C GFI1B CXXC1 RBBP7 CBX6 MRPL12 RGS12 ZNF709 NUP98 L3MBTL2 ELF1 CHEK2 GPC4 RPSA SRSF5 ZSCAN16 HES6
FOS MXD1 ZNF223 RPS24 ZBTB2 HMG20B DEPDC1 SRSF9 FOXQ1 PBX2 ZNF574 ZNF621 HDAC6 GTF2E1 RASL11A ZNF473 EYA2 ZNF780B VGLL3 ZBTB26 ARID3B RARB TCOF1 RNASEH2A RPS29
TBX4 PHF11 ZNF165 POU2AF1 ZNF284 RPS5 RPL13A DRG1 TFPT SLTM SLC35D2 TAF1L ZNF701 POU2F2 HLTF ETV2 ZNF195 ZNF844 HMGN5 NELFB ING4 VPS25 AGO2 DCAF1 DMRTC2
ASXL2 THAP7 ZNF34 ZNF784 TET1 GABPB2 ZGLP1 DDX5 ZNF219 NR2E1 INO80D SMAD3 SPCS2 ILF2 ZNF410 RUNX2 POLL SOX13 LRIF1 TERF1 ZNF90 RRAGC HOXC5 NFE2L1 NFE2L3
GOLPH3 IL10 RIOX1 CEBPZ TFAP2B RFC1 MYT1L GCFC2 BHLHE22 MRPL23 CCDC85B PADI4 TXLNG NAB2 DMRTB1 INSM2 ZNF546 EEF1G COMMD5 RPL35 SERTAD3 ASCL2 RPL29 FEN1 ZNF710
NUP42 L3MBTL3 TWNK RRBP1 TAF7 BRD9 BARX1 PTF1A MCM9 TERF2IP NASP

Link: http://amigo.geneontology.org/amigo/term/GO:0009059
